Organism: Schizosaccharomyces pombe
Source: PomBase single-locus phenotype annotations
Further genes annotated only to more specific terms: 340

Genes whose perturbation gives this phenotype (32):
- ssu72 (RNA polymerase II CTD phosphatase Ssu72): ssu72-C13S (amino_acid_mutation, Not assayed or wild type, transcript expression level) PMID:31276588; ssu72-C13S (amino_acid_mutation, Not assayed or wild type, transcript expression level) PMID:26264592; ssu72-C13S (amino_acid_mutation, Not assayed or wild type, transcript expression level) PMID:32282918
- ubr11 (ubiquitin-protein ligase E3 Ubr11): ubr11delta (deletion, quantitative PCR) PMID:22226946
- ppr3 (PPR repeat-containing protein Ppr3): ppr3delta (deletion, transcript expression level) PMID:21727087
- cut6 (acetyl-CoA/biotin carboxylase): cut6-promoter-mutant (nucleotide_mutation, Knockdown, quantitative PCR) PMID:27687771
- grx4 (CIA machinery monothiol glutaredoxin Grx4): grx4delta (deletion, transcript expression level) PMID:19502236
- dis3 (3'-5' exoribonuclease subunit Dis3): dis3-54 (amino_acid_mutation, Not assayed or wild type, transcript expression level) PMID:24493644
- wee1 (protein kinase Wee1): wee1delta (deletion, transcript expression level) PMID:29065217
- sty1 (mitogen-activated protein kinase Sty1): sty1delta (deletion, Northern assay) PMID:9585505
- rep2 (transcriptional activator MBF subunit Rep2): rep2delta (deletion, transcript expression level) PMID:9303312
- pap1 (DNA-binding transcription factor, oxidative stress-responsive Pap1/Caf3): pap1delta (deletion, transcript expression level) PMID:1448080; pap1delta (deletion, Northern assay) PMID:9585505; pap1delta (deletion, Northern assay) PMID:9287302
- rpb1 (DNA-directed RNA polymerase II subunit Rpb1): rpb1-S7A(CTD-18repeats) (amino_acid_deletion_and_mutation, Not assayed or wild type, quantitative PCR) PMID:26264592; rpb1-CTD-S5A(r2-r29-2) (amino_acid_mutation, Not assayed or wild type, transcript expression level) PMID:33579781; rpb1-S7E(CTD-18repeats) (amino_acid_deletion_and_mutation, Not assayed or wild type, quantitative PCR) PMID:26264592; 10 more
- ppr6 (PPR-repeat protein ppr6): ppr6delta (deletion, transcript expression level) PMID:21727087
- pof8 (LARP7 family RNA-binding protein Pof8/Lar7): pof8-R343A (amino_acid_mutation, Not assayed or wild type, quantitative PCR) PMID:29422503; pof8-[delta390-402] (partial_amino_acid_deletion, Not assayed or wild type, quantitative PCR) PMID:29422503; pof8-Y330A (amino_acid_mutation, Not assayed or wild type, quantitative PCR) PMID:29422503; 2 more
- fra2 (iron-sensor Fra2): fra2delta (deletion, quantitative PCR) PMID:37923140; fra2-C29A (amino_acid_mutation, Not assayed or wild type, quantitative PCR) PMID:37923140; fra2-H66A (amino_acid_mutation, Not assayed or wild type, quantitative PCR) PMID:37923140; 1 more
- res2 (MBF transcription factor complex subunit Res2): res2delta (deletion, transcript expression level) PMID:25533348
- pcr1 (DNA-binding transcription factor Pcr1): pcr1delta (deletion, transcript expression level) PMID:12050156
- ppr7 (PPR repeat-containing protein Ppr7): ppr7delta (deletion, transcript expression level) PMID:21727087
- wat1 (TOR complex subunit Wat1): wat1delta (deletion, quantitative PCR) PMID:36481249; wat1-17 (amino_acid_mutation, Not assayed or wild type, quantitative PCR) PMID:36481249
- wis1 (mitogen-activated protein kinase kinase Wis1): wis1delta (deletion, transcript expression level) PMID:12050156
- asp1 (inositol hexakisphosphate kinase/inositol pyrophosphate synthase): asp1delta (deletion, transcript expression level) PMID:31276588; asp1-D333A (amino_acid_mutation, Not assayed or wild type, transcript expression level) PMID:31276588; asp1-D333A (amino_acid_mutation, Not assayed or wild type, transcript expression level) PMID:32282918
- snf22 (SWI/SNF ATP-dependent chromatin remodeler Snf22): snf22delta (deletion, quantitative PCR) PMID:38899862; snf22delta (deletion, transcript expression level) PMID:38899862; snf22-D996A-E997A (amino_acid_mutation, Not assayed or wild type, quantitative PCR) PMID:38899862; 1 more
- cbf11 (DNA-binding transcription factor, CBF1/Su(H)/LAG-1 family Cbf11): cbf11delta (deletion, quantitative PCR) PMID:27687771
- nup211 (nucleoporin nup211): nup211+ (wild_type, Knockdown, quantitative PCR) PMID:39666777
- ppr1 (PPR repeat-containing protein Ppr1): ppr1delta (deletion, transcript expression level) PMID:21727087
- med7 (mediator complex subunit Med7): med7delta352-376 (partial_amino_acid_deletion, Not assayed or wild type, transcript expression level) PMID:28467824
- pin1 (peptidyl-prolyl cis-trans isomerase Pin1): pin1delta (deletion, transcript expression level) PMID:32282918
- med10 (mediator complex subunit Med10): med10-delta111-144 (partial_amino_acid_deletion, Not assayed or wild type, transcript expression level) PMID:28467824
- res1 (MBF transcription factor complex subunit Res1): res1delta (deletion, transcript expression level) PMID:9303312
- ppr2 (PPR repeat-containing protein Ppr2): ppr2delta (deletion, transcript expression level) PMID:21727087
- mmi1 (YTH family RNA-binding protein Mmi1): mmi1delta (deletion, transcript expression level) PMID:32546512
- zas1 (transcription regulator Zas1): zas1-deltaaj3 (partial_amino_acid_deletion, Not assayed or wild type, quantitative PCR) PMID:29735745
- pcf11 (cleavage and polyadenylation specificity factor): pcf11+ (wild_type, Knockdown, transcript expression level) PMID:27582274

Phenotype: decreased RNA level
A cell phenotype in which the amount of RNA measured in a cell is lower than normal. Total RNA or a specific RNA, such as the mRNA transcribed from a gene of interest, may be affected.
Identifier: FYPO:0000826
Synonyms: decreased cellular RNA level; decreased transcript level; reduced RNA level
Parent terms: is a altered RNA level; is a decreased level of substance in cell
Child terms with annotated genes: decreased RNA level during vegetative growth (317); decreased RNA level during nitrogen starvation (56); RNA absent from cell (61); decreased RNA level during G0 (1); decreased RNA level during glucose starvation (8); decreased RNA level during cellular response to pheromone (3); decreased RNA level in stationary phase (4); decreased RNA level during meiotic cell cycle (12); decreased RNA level during cellular response to copper ion starvation (1)
